Organism: Nakaseomyces glabratus CBS 138
Source: Gene Ontology annotations
Aspect: molecular function
Evidence codes: IEA electronic annotation

Genes annotated directly (1):
- STE2: enables, IEA

GO term: mating-type P-factor pheromone receptor activity
Combining with the mating-type peptide pheromone P-factor and transmitting the signal across the membrane to initiate a change in cell activity. P-factor is a polypeptide of 23 residues, with the sequence Thr-Tyr-Ala-Asp-Phe-Leu-Arg-Ala-Tyr-Gln-Ser-Trp-Asn-Thr-Phe-Val-Asn-Pro-Asp-Arg-Pro-Asn-Leu, and is a peptide pheromone released by Schizosaccharomyces pombe cells of the cellular mating type Plus.
Identifier: GO:0036320
Synonyms: P-factor mating pheromone receptor activity; P-factor receptor activity
Parent terms: is a mating-type factor pheromone receptor activity; is a peptide pheromone receptor activity
